long term depression
Homo sapiens, Harmonizome dataset KEGG Pathways

A process that modulates synaptic plasticity such that synapses are changed resulting in the decrease in the rate, or frequency of synaptic transmission at the synapse. (Gene Ontology, GO_0060292)

Set type: pathway
Association: protein-pathway associations from curated pathways
Measurement: association by literature curation

Genes (73):
NOS3, GNAZ, GRIA1, GNAO1, PPP2CB, ITPR1, PLCB4, NPR2, PLA2G5, LYN, PLCB3, PRKCG, IGF1R, GNAI2, MAPK1, HRAS, GNA12, PLA2G4A, IGF1, PRKG2, BRAF, PLA2G10, PPP2CA, PLCB2, NRAS,
GRM1, MAP2K1, NOS1, GNAQ, ARAF, PLA2G6, PRKCA, CRH, RAF1, GUCY1A1, PLA2G2E, GUCY2D, GRIA3, PPP2R2A, PLCB1, RYR1, MAPK3, PLA2G12A, KRAS, MAP2K2, GNA11, GNAS, NPR1, CRHR1, ITPR2,
PLA2G3, GUCY2F, GUCY1B1, PLA2G2A, GNA13, ITPR3, PLA2G2D, PPP2R2C, GNAI3, PPP2R1A, GRM5, PRKG1, GRIA2, GUCY1A2, GUCY2C, PPP2R2B, PPP2R1B, GRID2, PLA2G1B, PLA2G12B, GNAI1, CACNA1A, PLA2G2F
